orofacial cleft 10
Homo sapiens, Rat Genome Database disease ontology annotations

An orofacial cleft that has material basis in mutation in the SUMO1 gene on chromosome 2q33.

Identifier: DOID:0080403
Synonyms: nonsyndromic cleft lip with or without cleft palate 10; OFC10
Parent terms: is a orofacial cleft
Evidence codes: EXP inferred from experiment; IAGP association of genotype and phenotype

Genes annotated directly (2):
- IRF6 (interferon regulatory factor 6): IAGP from ClinVar PMID:26346622
- SUMO1 (small ubiquitin like modifier 1): EXP from CTD; IAGP from ClinVar; IAGP from OMIM
